# uracil DNA N-glycosylase activity

Organism: Homo sapiens
Source: Gene Ontology annotations
Aspect: molecular function
Evidence codes: IBA biological aspect of ancestor; IDA direct assay; IEA electronic annotation; NAS non-traceable author statement; TAS traceable author statement

Catalysis of the cleavage of the N-C1' glycosidic bond between the damaged DNA base and the deoxyribose sugar, releasing a free base and leaving an apyrimidinic (AP) site. Enzymes with this activity recognize and remove uracil bases in DNA that result from the deamination of cytosine or the misincorporation of dUTP opposite an adenine.

Genes annotated directly (4):
- APEX1 (apurinic/apyrimidinic endodeoxyribonuclease 1): enables, TAS PMID:10805771
- SMUG1 (single-strand-selective monofunctional uracil-DNA glycosylase 1): enables, IDA PMID:12718543
- TDG (thymine DNA glycosylase): enables, IDA PMID:11889051; IBA
- UNG (uracil DNA glycosylase): enables, TAS PMID:10805771; IDA PMID:12161446; IDA PMID:1923798; TAS (part of single strand break repair) PMID:31981739; 4 more

Identifier: GO:0004844
Synonyms: uracil-DNA glycosylase activity
Parent terms: is a deaminated base DNA N-glycosylase activity
Child terms with annotated genes: single-strand selective uracil DNA N-glycosylase activity (1); G/U mismatch-specific uracil-DNA glycosylase activity (1)
